Organism: Homo sapiens
Source: Harmonizome dataset DisGeNET Gene-Disease Associations
Set type: disease
Association: gene-disease associations curated from genetic association studies
Measurement: genetic association by data aggregation from genome-wide association and other genetic association studies

Genes (93):
ADM, CRISP2, RALBP1, ERBB2, NOX1, VEGFC, SSTR4, MAPK14, MYD88, CSF3R, LPAR2, UQCRFS1, PIK3CG, WNT7B, CXCR6, FGF2, NR1I2, HMOX1, ACKR3, GAB2, EPO, PIK3CA, POLDIP2, COL18A1, CXCL12,
EPOR, EPAS1, SPZ1, CEBPB, SOD2, SLC52A1, HIF1A, TSPAN33, TP53, SEMA3A, ANGPTL4, BRAF, MMP17, HOXB7, PTGS2, THBS2, AHSA1, PIK3CD, SETD2, RNF19A, PGK1, NAMPT, ADRB2, RIPK1, RAG1,
F2R, PRSS55, FGF13, IGFBP4, BRS3, HDAC7, EGR1, GPR42, VPS51, LGALS3, CRK, HOXB9, FLT1, VEGFB, AIMP2, THBS1, MAPK1, SLC52A2, RGS5, MMP9, SERPINE1, BHLHE40, F2RL1, PIK3CB, GRK2,
ANGPT2, ZFP36, APLNR, ADRA2B, GRAP2, CDKN2A, ANGPT1, VEGFD, STAT3, ELAVL1, ADRA1A, EDNRA, DKK3, CXCR4, VEGFA, STK11, KDR, S100A13

Set: Angiogenic Switch
Link: https://www.disgenet.org/browser/0/1/0/C1510885
